Organism: Rattus norvegicus
Source: Gene Ontology annotations
Aspect: biological process
Evidence codes: IDA direct assay; IEP expression pattern

Genes annotated directly (9):
- Abcc2 (ATP binding cassette subfamily C member 2): involved in, IEP PMID:21881227
- Rap1a (RAP1A, member of RAS oncogene family): involved in, IDA PMID:17822405
- Abcb1a (ATP binding cassette subfamily B member 1A): involved in, IEP PMID:12154027
- Rpl18a (ribosomal protein L18A): involved in, IEP PMID:8968041
- Adam10 (ADAM metallopeptidase domain 10): involved in, IEP PMID:21503882
- Abcb1b (ATP-binding cassette, sub-family B member 1B): involved in, IEP PMID:12154027
- Adam17 (ADAM metallopeptidase domain 17): involved in, IEP PMID:21503882
- Ptgr1 (prostaglandin reductase 1): involved in, IEP PMID:8968041
- Adam9 (ADAM metallopeptidase domain 9): involved in, IEP PMID:21503882

GO term: response to antineoplastic agent
Any process that results in a change in state or activity of a cell or an organism (in terms of movement, secretion, enzyme production, gene expression, etc.) as a result of an antineoplastic agent stimulus. An antineoplastic agent is a substance that inhibits or prevents the proliferation of neoplasms.
Identifier: GO:0097327
Parent terms: is a response to chemical
